labetalol
Homo sapiens, DSigDB

Evidence: ChEMBL activity

Targets (6):
- CYP3A4 (cytochrome P450 family 3 subfamily A member 4)
- CYP1A2 (cytochrome P450 family 1 subfamily A member 2)
- CYP2D6 (cytochrome P450 family 2 subfamily D member 6 (gene/pseudogene))
- CYP2C9 (cytochrome P450 family 2 subfamily C member 9)
- HPSE (heparanase)
- CYP2C19 (cytochrome P450 family 2 subfamily C member 19)
